Regulator: ZMYND11 (zinc finger MYND-type containing 11)
Species: Homo sapiens
Database: RegNetwork

Targets (1):
IL6
